Organism: Mus musculus
Source: Gene Ontology annotations
Aspect: molecular function
Evidence codes: IEA electronic annotation; ISO sequence orthology; ISS sequence or structural similarity

Genes annotated directly (1):
- Cyp46a1 (cytochrome P450, family 46, subfamily a, polypeptide 1): enables, ISS; IEA; ISO

Genes annotated directly: enables, ISO (5):
Cyp2b9, Cyp2b10, Cyp2b13, Cyp2b19, Cyp2b23

GO term: testosterone 16-beta-hydroxylase activity
Catalysis of the reaction: O2 + reduced [NADPH--hemoprotein reductase] + testosterone = 16beta,17beta-dihydroxyandrost-4-en-3-one + H+ + H2O + oxidized [NADPH--hemoprotein reductase].
Identifier: GO:0062184
Parent terms: is a steroid hydroxylase activity
